Organism: Drosophila melanogaster
Source: Alliance of Genome Resources disease annotations
Evidence codes: IEA electronic annotation

Associated genes (1):
- Dpm3 (Dolichyl-phosphate mannosyltransferase subunit 3): implicated via orthology, IEA based on DPM3 (Hsa)

Disease: muscular dystrophy-dystroglycanopathy type B15
A muscular dystrophy-dystroglycanopathy type B that has material basis in homozygous or compound heterozygous mutation in the DPM3 gene on chromosome 1q22.
Identifier: DOID:0112376
Synonyms: congenital muscular dystrophy, DPM3-related; MDDGB15; muscular dystrophy-dystroglycanopathy (congenital with impaired intellectual development), type B, 15
Parent terms: is a autosomal recessive disease; is a muscular dystrophy-dystroglycanopathy type B
